GO term: endosome lumen
Species: Xenopus laevis
Database: Gene Ontology annotations
Description: The volume enclosed by the membrane of an endosome.
Identifier: GO:0031904
Parent terms: is a intracellular organelle lumen; part of endosome
Aspect: cellular component
Evidence codes: IEA electronic annotation

Genes annotated directly (1):
- lrp2.L (LDL receptor related protein 2 L homeolog): located in, IEA
